PMC7605554-media-2.xlsx-DEGs Specific For Each Wave-Intermediate Up CD8 Specific
Homo sapiens, Enrichr library Rummagene signatures

Study: PMC7605554
Set type: gene sets mined from supplementary tables of open-access papers
Resource: https://rummagene.com/

Labelled up (309):
H2AC18, CSRP2, SLC7A1, SRM, MYO1B, ADRB2, TRAF3, TK1, FABP5, APOBEC3D, TCAF2, SLC3A2, TOP1, BID, BZW2, SDK1, DCUN1D5, NME2P1, MLLT6, PINX1, ASNS, APOO, XRN1, RCCD1, SLA2,
SYNCRIP, PALB2, PPA1, SNRPF, RNF157, LYRM4, HK2, PHGDH, TWNK, PTPRK, WDR4, ATF3, RCN1, NAA25, ZNG1B, HPDL, GTPBP1, NUS1, H2AC19, WDR43, PEMT, QKI, FKBP11, TIPIN, DUSP6,
MZB1, NEURL3, EPB41L3, NME1-NME2, SCARB2, RBFA, HYPK, PRMT3, GTPBP2, MEPCE, ZNG1C, PSMA5, BCAT1, FYTTD1, CAMK2D, GPATCH4, LRP8, RNASE6, TARS1, CD109, NOPCHAP1, BNIP1, PSMA4, TCAF2C, SPTLC2,
TXN, PLD6, TRIM26, PANX1, SLC25A28, UCHL3, SAMD4A, NME1, HDAC4, TRIM56, WDR64, STAP2, PRKAR2B, WDR74, RNF213, SORD, CYCS, NKX3-1, HEXD, CTPS1, OXSR1, APOBEC3H, MYO5C, RPS6KA5, ENO1,
GINS1, IFIT1, TRAF2, UBE2F, TRIB3, SLC38A5, PYCR1, NUP42, PUM3, MAGOHB, SMCHD1, YARS1, CHRNB1, RCL1, TIGIT, IPO4, RNF144A, TMA16, UBE2E2, IFRD2, AEN, ALPK1, ISOC2, ZNG1A, SERHL2,
EIF4A1, COPZ2, UBXN8, DDX10, DDIT3, URB2, OR52K2, PALM2AKAP2, CHST6, CCDC146, PDF, SLC16A1, WIPF1, ST3GAL6, NOLC1, SLC37A1, SIDT1, ADAM28, C1QBP, SACS, NHEJ1, NUCB1, OR52N4, FMR1, FARSB,
FABP5P3, NT5DC3, RAB24, NEK8, IL15, SOX8, PSAT1, WEE1, RMDN2, TNK2, SLC7A11, DESI1, MAN1A1, TNF, PRKY, TTC39B, ZNG1E, ST3GAL5, RHBDD1, NRIP1, NR3C1, WARS1, GUCD1, FCHSD2, FRMD3,
CALM3, SUPT3H, APOBEC3B, CHST5, GRPEL1, PHPT1, TIMM44, RTKN2, SOS1, PRKX, PFKP, LMO2, LY86, SNTB1, ITPK1, MAP3K5, EFR3A, HSPA1B, MCL1, DNPEP, GDPGP1, ANXA3, TNFRSF11A, PSMA2, DCTPP1,
EPS8, OGFOD3, PGAM5, NDUFA9, ZNF239, SLC1A5, LRATD2, RAB31, BOP1, FNTB, HSP90AB3P, CCDC77, PRG4, APOBEC3F, SERPINB6, TMSB10, LRRC3, SUMO3, EBNA1BP2, JAK2, CALD1, BCL6, GRAMD1C, EMP1, ELK4,
NTPCR, CAD, UTRN, WDR12, GZMK, ART3, IFIT1B, POLR1A, TSPAN33, PAICS, RPF2, METTL1, PSMA6, PAM16, ACOT7, PUS7, RASGEF1B, PYCR3, DCUN1D3, AKAP6, SYNE2, AIMP2, FBXW8, AIDA, ZNG1F,
SMAD1, GSDMD, BARD1, USP6NL, CCND2, POLR3H, MTHFD1L, SLC39A14, RIOX2, PNO1, ZFYVE26, LYRM1, APOBEC3G, SERHL, HSP90AB1, SELENOI, PTMS, SFXN4, DENND5A, TUBA1C, EIF2S2, DDX39B, ING5, IL2RB, ANKRD55,
COA6, FAR2, PWWP2B, PPFIBP1, MLLT1, SPATA13, CAMKK2, EIF4EBP1, ZMYND19, NME2, DISC1, PSMA3, TTK, B3GALNT1, NFKBIE, MYCBP2, OGFR, NFIX, KIF5C, CHURC1-FNTB, NETO2, DGLUCY, TYMS, PPP1R14B, LARP1,
NOL6, DPM2, LYAR, HPSE, RIMKLB, DGKH, MAT2A, OR52K1, RARA
